Gene set: positive regulation of endothelial cell proliferation (GO:0001938)
Species: Danio rerio
Database: FishEnrichr library GO Biological Process 2018
Set type: genes annotated to a Gene Ontology biological process

Genes (15):
- apela (apelin receptor early endogenous ligand)
- aplnra (apelin receptor a)
- aplnrb (apelin receptor b)
- jcada (junctional cadherin 5 associated a)
- nrarpa (NOTCH regulated ankyrin repeat protein a)
- nrarpb (NOTCH regulated ankyrin repeat protein b)
- pgfb (placental growth factor b)
- vegfaa (vascular endothelial growth factor Aa)
- vegfab (vascular endothelial growth factor Ab)
- vegfba (vascular endothelial growth factor Ba)
- vegfbb (vascular endothelial growth factor Bb)
- vegfc (vascular endothelial growth factor c)
- vegfd (vascular endothelial growth factor D)
- vip (vasoactive intestinal peptide)
- vipb (vasoactive intestinal peptide b)
